Tongue Neoplasms
Danio rerio, Alliance of Genome Resources disease annotations

Tumors or cancer of the TONGUE.

Identifier: DOID:9005873
Synonyms: tongue neoplasm; tongue neoplasms
Parent terms: is a tongue disease; is a Mouth Neoplasms
Child terms with annotated genes: congenital heart defects, hamartomas of tongue, and polysyndactyly (1); tongue cancer (58)
Evidence codes: IEA electronic annotation

Associated genes (3):
- fgfr3 (fibroblast growth factor receptor 3): marker via orthology, IEA based on FGFR3 (Hsa)
- rictora (RPTOR independent companion of MTOR, complex 2 a): marker via orthology, IEA based on RICTOR (Hsa)
- rictorb (RPTOR independent companion of MTOR, complex 2b): marker via orthology, IEA based on RICTOR (Hsa)

Further genes annotated to more specific terms (59):
ada adipoqa adipoqb bcl2a bcl2b birc2 brinp3a.1 brinp3a.2 brinp3b bub1ba bub1bb cav2 ccnd1 cdkn1a erbb3a erbb3b erbb4a erbb4b fancb fancc fancf fancg fanci fancl fancm
fosaa fosab fosb fosl1a fosl1b fosl2 fosl2l fubp1 gja1b hgfa hgfb ifng1 il10 il1rl1 jun junba junbb jund map2k4a map2k4b met mmp9 mtus1a mtus1b si:ch73-383l1.1
slc1a5 slc3a2a slc3a2b slc7a11 slc7a5 sox2 tp53 wdpcp zgc:158423
